# glutathione metabolic process

Organism: Candida albicans SC5314
Source: Gene Ontology annotations
Aspect: biological process
Evidence codes: IBA biological aspect of ancestor

The chemical reactions and pathways involving glutathione, the tripeptide glutamylcysteinylglycine, which acts as a coenzyme for some enzymes and as an antioxidant in the protection of sulfhydryl groups in enzymes and other proteins; it has a specific role in the reduction of hydrogen peroxide (H2O2) and oxidized ascorbate, and it participates in the gamma-glutamyl cycle.

Genes annotated directly (1):
- GLR1 (glutathione-disulfide reductase): involved in, IBA

Further genes annotated to more specific terms (7):
- GCS1 (glutamate--cysteine ligase)
- CIS2 (gamma-glutamyltransferase)
- CAALFM_C400060WA (gamma-glutamylcyclotransferase)
- GSH2 (glutathione synthase)
- CAALFM_C105930CA (glutamine amidotransferase subunit)
- HYU1 (5-oxoprolinase)
- DUG3 (glutamine amidotransferase subunit)

Identifier: GO:0006749
Synonyms: glutathione metabolism
Parent terms: is a modified amino acid metabolic process; is a sulfur compound metabolic process
Child terms with annotated genes: glutathione biosynthetic process (2); glutathione catabolic process (5)
